# STIM2-AS1

Organism: Homo sapiens
Source: Enrichr library lncHUB lncRNA Co-Expression
Set type: genes whose expression correlates most with the named gene across public RNA-seq samples
Resource: https://amp.pharm.mssm.edu/lnchub/

Genes (100):
- LAMTOR4 (late endosomal/lysosomal adaptor, MAPK and MTOR activator 4)
- NDUFB10 (NADH:ubiquinone oxidoreductase subunit B10)
- TZMP1 (transition zone microprotein 1)
- CUTA (cutA divalent cation tolerance homolog)
- TMEM256 (transmembrane protein 256)
- TFPT (TCF3 fusion partner)
- LBHD1 (LBH domain containing 1)
- NPRL2 (NPR2 like, GATOR1 complex subunit)
- C1orf50 (chromosome 1 open reading frame 50)
- MRPL41 (mitochondrial ribosomal protein L41)
- POP5 (POP5 ribonuclease P/MRP subunit)
- MRPL53 (mitochondrial ribosomal protein L53)
- ZMAT5 (zinc finger matrin-type 5)
- NDUFA13 (NADH:ubiquinone oxidoreductase subunit A13)
- BAD (BCL2 associated agonist of cell death)
- ENDOG (endonuclease G)
- MDP1 (magnesium dependent phosphatase 1)
- FAM174C (family with sequence similarity 174 member C)
- ANAPC11 (anaphase promoting complex subunit 11)
- NTHL1 (nth like DNA glycosylase 1)
- TMA7 (translation machinery associated 7 homolog)
- LSMEM2 (leucine rich single-pass membrane protein 2)
- SCAND1 (SCAN domain containing 1)
- GCAT (glycine C-acetyltransferase)
- NMRAL1 (NmrA like redox sensor 1)
- UQCR11 (ubiquinol-cytochrome c reductase, complex III subunit XI)
- HINT2 (histidine triad nucleotide binding protein 2)
- MRPL27 (mitochondrial ribosomal protein L27)
- NDUFA2 (NADH:ubiquinone oxidoreductase subunit A2)
- PET100 (PET100 cytochrome c oxidase chaperone)
- RPS19BP1 (ribosomal protein S19 binding protein 1)
- ELOB (elongin B)
- LAMTOR2 (late endosomal/lysosomal adaptor, MAPK and MTOR activator 2)
- NDUFA11 (NADH:ubiquinone oxidoreductase subunit A11)
- MRPL20 (mitochondrial ribosomal protein L20)
- CCDC142 (coiled-coil domain containing 142)
- CHCHD5 (coiled-coil-helix-coiled-coil-helix domain containing 5)
- UQCR10 (ubiquinol-cytochrome c reductase, complex III subunit X)
- TEN1 (TEN1 subunit of CST complex)
- EXOSC4 (exosome component 4)
- CHCHD1 (coiled-coil-helix-coiled-coil-helix domain containing 1)
- SURF1 (SURF1 cytochrome c oxidase assembly factor)
- SMDT1 (single-pass membrane protein with aspartate rich tail 1)
- ATP5ME (ATP synthase membrane subunit e)
- C11orf98 (chromosome 11 open reading frame 98)
- EDF1 (endothelial differentiation related factor 1)
- TRAPPC6A (trafficking protein particle complex subunit 6A)
- NDUFB7 (NADH:ubiquinone oxidoreductase subunit B7)
- MRPL52 (mitochondrial ribosomal protein L52)
- TXNL4A (thioredoxin like 4A)
- ROMO1 (reactive oxygen species modulator 1)
- NAA38 (N-alpha-acetyltransferase 38, NatC auxiliary subunit)
- C19orf73 (chromosome 19 open reading frame 73)
- NDUFB1 (NADH:ubiquinone oxidoreductase subunit B1)
- SF3B5 (splicing factor 3b subunit 5)
- UQCC5 (ubiquinol-cytochrome c reductase complex assembly factor 5)
- HSCB (HscB mitochondrial iron-sulfur cluster cochaperone)
- PRADC1 (protease associated domain containing 1)
- SWI5 (SWI5 homologous recombination repair protein)
- MCAT (malonyl-CoA-acyl carrier protein transacylase)
- MZT2B (mitotic spindle organizing protein 2B)
- SDHAF1 (succinate dehydrogenase complex assembly factor 1)
- ANAPC15 (anaphase promoting complex subunit 15)
- YBEY (ybeY metalloendoribonuclease)
- COPS9 (COP9 signalosome subunit 9)
- NDUFA3 (NADH:ubiquinone oxidoreductase subunit A3)
- CENPX (centromere protein X)
- PEX39 (peroxisomal biogenesis factor 39)
- ETV2 (ETS variant transcription factor 2)
- NDUFS6 (NADH:ubiquinone oxidoreductase subunit S6)
- ZNHIT2 (zinc finger HIT-type containing 2)
- UQCC3 (ubiquinol-cytochrome c reductase complex assembly factor 3)
- UQCRQ (ubiquinol-cytochrome c reductase complex III subunit VII)
- TRPT1 (tRNA phosphotransferase 1)
- CDPF1 (cysteine rich DPF motif domain containing 1)
- NSMCE1 (NSE1 component of SMC5/6 complex)
- LENG1 (leukocyte receptor cluster member 1)
- CCDC167 (coiled-coil domain containing 167)
- POLR2I (RNA polymerase II subunit I)
- ELP6 (elongator acetyltransferase complex subunit 6)
- DPM3 (dolichyl-phosphate mannosyltransferase subunit 3, regulatory)
- RPP25L (ribonuclease P/MRP subunit p25 like)
- CDC26 (cell division cycle 26)
- DNLZ (DNL-type zinc finger)
- CCS (copper chaperone for superoxide dismutase)
- NDUFAF8 (NADH:ubiquinone oxidoreductase complex assembly factor 8)
- COX16 (cytochrome c oxidase assembly factor COX16)
- MRPL55 (mitochondrial ribosomal protein L55)
- MBLAC1 (metallo-beta-lactamase domain containing 1)
- LRTOMT (leucine rich transmembrane and O-methyltransferase domain containing)
- MYL5 (myosin light chain 5)
- UFSP1 (UFM1 specific peptidase 1)
- OXLD1 (oxidoreductase like domain containing 1)
- MRPS34 (mitochondrial ribosomal protein S34)
- AURKAIP1 (aurora kinase A interacting protein 1)
- ZNF593 (zinc finger protein 593)
- FMC1 (formation of mitochondrial complex V assembly factor 1)
- ALKBH7 (alkB homolog 7, RNA demethylase)
- SS18L2 (SS18 like 2)
- MRPL54 (mitochondrial ribosomal protein L54)
